PMC6657958-pgen.1008250.s015.xlsx-ETS1 siRNA-Unnamed 0 ETS1
Homo sapiens, Enrichr library Rummagene transcription factors

Study: PMC6657958
Set type: gene sets mined from supplementary tables of open-access papers
Resource: https://rummagene.com/

Genes (778):
PKMYT1, FAS, MTMR2, WNT7A, ARPP19, ARHGAP1, PPP1R2B, FGD6, PLCB3, FAM20B, CD151, RHOG, RIF1, DUSP4, GTF2H3, CHUK, NXPE3, GLO1, CHURC1-FNTB, TIA1, CCNYL2, IKZF2, VAMP5, DICER1, ALDH1A3,
LONP2, ANK1, BAZ2A, TGM2, EIF3CL, SESN3, NADK, JUND, LRP12, PEX7, CAPN2, TP73, NCDN, ABI2, PRDX5, SMIM15, TENT5B, DNPH1, MAP1LC3A, SRD5A1, SENP5, SDF2L1, ARHGEF12, PIK3R1, LRPPRC,
RBM38, MET, IBTK, SHISAL1, NCOR2, PHF20L1, EDNRA, BIRC3, COPZ1, ARFIP1, TMTC3, PEDS1-UBE2V1, FIGN, IL6ST, PLEKHA3, CSF2, ANO6, HK2, FZD6, ESF1, SEC63, BLVRB, RNF144B, ZFAND3, SUCO,
MTMR6, CSRP2, THBS1, LRATD2, LFNG, FAM20C, TNPO1, HPS3, CARD11, SOCS4, NRAS, POLR2K, FMNL1, FAM53B, TXLNA, SP3, IRX4, MZT2A, SRRM3, GSTP1, MMP28, NF1, SDE2, JUP, SNRPB2,
TUG1, DYNC2I2, IL1A, AGGF1, ACTR2, SCYL2, CMTM3, SLC5A6, ACOX1, TNFRSF10D, ACBD5, SLC38A10, MASTL, TMEM97, NRM, RNF144A, CERS6, SLC29A1, CHM, UBE2W, SLC6A6, TCEAL3, ZNF292, SLC25A1, ASAP3,
FTSJ1, CLASP2, TTPAL, PTGES, SWAP70, GMFB, MYO9B, TBC1D9, SACK1A, RNF187, SLC16A1, HOXA9, GFM1, NOLC1, ZNF800, REEP4, CD274, ADAM8, SEMA7A, ARSJ, SBNO1, GTF2A1, RAI14, RBM18, INIP,
KCNN4, CMKLR2, FRMD8, RECQL4, EMP3, ZNF268, PKN2, NIPAL4, JAG2, DGKG, SKIL, TCIM, TNFRSF10C, HSDL2, EML4, PMAIP1, ATRX, SLC26A2, MKRN4P, TGFB2, HOOK3, VEGFA, KDM7A, OGT, RAB12,
DDB2, SHFL, SERF2, CREB5, HOMER1, ELF4, SFXN3, SYPL1, PPP1R2, HACD3, COX7A2P2, KPNA3, FER1L6, KIF5B, SMAP2, PITPNM1, LMBRD2, CUL5, MAP1B, BDP1, SMNDC1, CD81, CHCHD3, ETS1, HMGXB4,
HSPA13, EEA1, WNT3A, RMI2, USP13, ESRP1, TPX2, GPC1, ABCE1, FZD2, THEM4, GPR176, TMEM204, OSBPL11, GEMIN5, LAD1, PDGFB, SORL1, SLC25A24, INTS5, STING1, ACAP2, ACADSB, RAB21, CAVIN3,
CAMSAP2, JMJD1C, BMF, ABHD13, ANXA1, NDRG1, ESM1, GABPA, NAMPT, MINDY2, HMOX1, RIT1, MOB1B, TMEM54, F11R, CDKN1A, KRT15, RABAC1, SECISBP2, WDR3, EFS, ARSI, PABPC4, ZNF484, YTHDF3,
NCEH1, AOPEP, TFRC, PSAT1, FAM43A, DUOX2, TOR1AIP1, CKB, CTSH, AMPD3, OSBPL8, RTN3, GOPC, GUCD1, FADS3, TCF7, KIAA0040, CDT1, IDH2, SPDL1, TECR, TRAF1, TAOK1, LIG1, RYBP,
DNAAF9, ZNF507, PAFAH1B2, HCAR3, RHOD, NLRP3, FBXL12, PRKAA1, ACBD3, LMF2, TMEM250, DYRK2, TNFRSF19, TGFA, GRPEL1, LMBR1, FAM199X, B4GALT6, DUSP6, CCSAP, RARG, EGLN1, KDM1B, MRPL42, CARD6,
ANAPC1, PGRMC1, IRAK3, TPP1, RNASEH2A, CLIC3, SCAMP2, MTMR9, ZCCHC24, DLG1, MAF, TENT4B, SLC20A1, SLC17A5, DGKH, MGAT5, SLC10A7, KBTBD8, MDFIC, EDEM1, CAVIN1, AGO2, SLC7A8, DHRS3, ZDHHC6,
ICE1, SLC35E4, BCL9L, DPY19L1, CYB5B, NRBF2, MAP3K4, IPPK, ATP6V0D1, CRYAB, ZC3H12C, GAS2L3, POLR1B, THOC6, PTPRG, MZT2B, LRRC58, F3, TET3, PSKH1, PCNX4, SERP1, PKP3, G0S2, NCAPH2,
PTP4A1, FAM234A, NAV3, DNAJB2, GPR68, NHLRC3, DCAF7, NFKBIZ, PHLDA3, IDS, CAPZA1, RBFOX2, DNAJB14, ZNF697, ACLY, SUV39H2, GOLGA4, FBXO2, FXYD3, ITGA2, SPRING1, SLC50A1, CCND2, ZFR, CALM2,
CST3, ITGB3, JDP2, HEG1, DDX18, KLHL11, MCM7, TSC22D2, BAIAP2, SLC25A36, IL20RB, CDC34, CBX6, TAGLN3, DAB2IP, PTGS2, ADIPOR2, SLC41A1, ANKRD52, DDHD1, FBLN1, DHX33, ZFAND1, EPHA2, DUSP5,
TCP11L1, ANP32E, TOMM20, PPP1R13L, SEC31A, RAP2B, ELL2, CRIP2, KAT2B, ERRFI1, FEN1, PLEKHA1, KRT13, STC2, MT2A, ASF1B, PGM2L1, FBXO32, TSN, DOCK4, CCNG1, RPS27L, NACC2, KRT19, UQCR10,
GXYLT1, CCNT2, PAPOLG, GK5, TMEM154, FAM169A, FNBP1L, BIN1, DDX3X, OLFML2A, ETHE1, SPICE1, PRPF38B, RAD51, ZNF703, IDH1, EIF3C, WDFY1, PPP2R3A, HS3ST1, UGP2, ARHGAP18, MTX2, RAB34, SERTAD3,
UNKL, ESRP2, HCAR2, HYCC2, ATP13A3, CCNYL3, APOL2, DENND6A, IL22RA1, CARNMT1, TMEM200B, TRAK2, PUDP, PLIN3, MAOB, SUZ12, ABCC5, PDIK1L, KPNB1, PODXL, KCNAB2, SCG5, CHD1, MDM2, COX7A2,
SLC4A7, PTPN11, TMX3, CRIP1, FBXW11, KREMEN2, GJB2, RBP1, TYW5, NEK7, ZZZ3, EIF3A, SINHCAF, PVR, LRP11, MCL1, RAVER1, CMTM4, CPEB4, LBR, SLC16A9, EPHB3, ARMC8, CAPRIN2, ZNF362,
TCEAL8, SSH2, COL1A1, LOX, ARL5A, SLC7A11, TGDS, CPNE3, RC3H2, CORO1A, KRT14, ABLIM1, PPP6R3, FAM217B, ZMAT3, SPSB1, TNFRSF10B, NIPA1, GPCPD1, FKBP5, SFXN1, DCK, FUT1, AFDN, ZNF395,
CRK, MARCKSL1, PITPNM3, KRT5, UAP1, ENC1, CDA, ZNF24, PHPT1, LY6D, SLC39A10, ATP6V0A2, NEDD4, GPSM3, VBP1, FSTL3, FKTN, RSL1D1, CCL20, SELENOI, APOL1, CDK2, KLK5, GDA, BCAM,
INHBA, NLRP1, HMGA2, RXRA, HR, GCNT1, RALGAPA1, LPXN, MKRN1, UQCRC1, SEMA3F, YIPF6, CYP1B1, SSH3, CTNNB1, FRS2, GPN2, TRDMT1, PDHX, SFN, ARF3, CTTNBP2NL, SNTB2, ANKRD50, NFIB,
STEAP2, TXLNG, SACS, KRT16, PLK1, GAN, IL1B, PTAR1, NXT1, SNRNP27, TRIO, IGFBP6, SCO1, CPD, GOLT1B, ALDH3B1, KLK10, E2F2, PLEKHH3, DNAJC10, SLC22A3, ABCF3, ZWILCH, SNAI2, GIMAP6,
DSG2, CDC50B, HNRNPDL, CYB561A3, PLAT, MEX3A, ETS2, LGALS1, MTX3, EIF4G3, CFAP97, CDK17, CKS1B, IL24, ERO1A, DDX21, DVL2, KRT17, SH3D19, SPON2, ATP2A2, PEDS1, PPP2R1B, SREK1IP1, CLDN12,
CCM2, PTPRK, OSMR, DLC1, DEPDC1, CEP97, SLC45A4, MLKL, AHR, LYPD3, PITX1, LSM4, TAPT1, FGFR3, DONSON, MAN1A2, TMEM216, PRRX2, HAS2, CDCA5, SAR1B, AP3M1, STX17, ENOX2, CRABP2,
DNAJC2, CEMIP2, ADA, CD2AP, PACSIN3, IMPA2, SDF2, CTSV, TMEM33, ITGB6, CEP170, CASP7, FGF5, SLC31A1, HCFC1R1, RUSC1, DCTD, CLIP1, NLN, ZNF367, PHACTR2, ACSL3, KRT80, AVPI1, CDK6,
KIF26A, GINS2, MIX23, ACKR3, GSN, PUM3, CYB561, ACVR1C, ATP8B1, AAR2, AKIRIN1, ARG2, MT1X, CDK19, SLC6A15, LGR4, IL7R, SH3PXD2A, IL6, ITGA5, PPAT, RNF121, A4GALT, MEIS2, PFKL,
GNL3L, TAF4B, TAF2, ADGRG6, MBNL1, SMARCD1, LATS1, MIB1, FNTB, PM20D2, MED20, PHLDB1, WEE1, CLDND1, KLK8, RELCH, EPS8L2, UBE2E3, CTSL, EPB41L4B, PFKM, MVP, GCNT2, C1QTNF6, CRIM1,
PPP1R2P1, RRAS, TNFRSF10A, MAP3K3, VKORC1L1, DLK2, LMNA, NDUFB7, PLA2G12A, GNB4, CCNYL1, MKNK1, KIFAP3, SEMA3A, CAPG, CYB5R3, ACAP3, ERCC6L2, TSLIG3A, AP5M1, TCEAL5, QSER1, VPS13A, SMIM13, CCNA2,
ANXA11, NMB, NUP62, ANKRD13A, AP1S3, RGMB, INAVA, ERF, PALM2AKAP2, PPFIBP1, UBAC1, RFK, SGPL1, CDK2AP2, RASD2, UBA5, FRMD8P1, HSPB1, TK1, OXR1, CHML, FGFBP1, AFF4, RRAD, DYNC2H1,
MYBL2, COXFA4L2, SNX18
